Organism: Homo sapiens
Source: Probes & Drugs

Targets (5):
- FOS (Fos proto-oncogene, AP-1 transcription factor subunit): cellular pActivity 6.0
- JUN (Jun proto-oncogene, AP-1 transcription factor subunit): cellular pActivity 6.0
- NFKB1 (nuclear factor kappa B subunit 1): cellular pActivity 6.0
- NFKB2 (nuclear factor kappa B subunit 2): cellular pActivity 6.0
- RELA (RELA proto-oncogene, NF-kB subunit): cellular pActivity 6.0

Compound: AP-1/NF-κB activation inhibitor 1
